GO term: alpha-1,3-galactosyltransferase activity
Species: Homo sapiens
Database: Gene Ontology annotations
Description: Catalysis of the transfer of a galactose residue from a donor molecule, such as GDP-galactose or UDP-galactose, to an oligosaccharide, forming an alpha-(1->3) linkage.
Identifier: GO:0001962
Parent terms: is a galactosyltransferase activity
Aspect: molecular function
Evidence codes: IDA direct assay

Shown not to apply (1):
- A3GALT2 (alpha 1,3-galactosyltransferase 2): enables, IDA PMID:18630988
